GO term: response to mechanical stimulus
Species: Gallus gallus
Database: Gene Ontology annotations
Description: Any process that results in a change in state or activity of a cell or an organism (in terms of movement, secretion, enzyme production, gene expression, etc.) as a result of a mechanical stimulus.
Identifier: GO:0009612
Synonyms: mechanical stimulus response
Parent terms: is a response to external stimulus; is a response to abiotic stimulus
Child terms with annotated genes: mechanosensory behavior (3); response to auditory stimulus (8); response to muscle stretch (8); detection of mechanical stimulus (24); cellular response to mechanical stimulus (24)
Aspect: biological process
Evidence codes: IBA biological aspect of ancestor; IEA electronic annotation

Genes annotated directly (1):
- MAPK8 (mitogen-activated protein kinase 8): involved in, IBA

Genes annotated directly: involved in, IEA (7):
ATR, BDKRB1, FBN1, LRP11, PPL, SCEL, SOST

Further genes annotated to more specific terms (57):
ANKRD1 AQP1 ATOH7 BAK1 BNIP3 CASP2 CASP8 CAV3 CHRNA10 CHRNA9 CNTNAP2 COL1A1 CRADD CSRP3 FADD FAS GSN HTT IRF1 JUP KCNA1 KCNQ1 KIT LHFPL5 LOC121110414
LOC395944 MAP2K4 MAP3K1 MAP3K14 MAP3K2 MYD88 NFKB1 OTOF PECAM1 PIEZO1 PIEZO2 PKD1L2 PKD2L1 PKD2L2 PKDREJ PTK2 PTPRQ PXN RYR2 SOX9 STRA6 TCAP TEK TLR3 TLR4
TMC1 TMC2 TMEM120A TMEM87B TRPA1 USP53 WHRN
